# LRRC10

Organism: Homo sapiens
Source: miEAA, miRTarBase mature

microRNAs (9):
hsa-miR-214-5p, hsa-miR-24-3p, hsa-miR-4284, hsa-miR-4455, hsa-miR-609, hsa-miR-6514-3p, hsa-miR-6772-5p, hsa-miR-6811-3p, hsa-miR-6847-3p
